Organism: Caenorhabditis elegans
Source: Alliance of Genome Resources curated wild-type expression

Genes expressed here (3):
- hlh-2 (Helix-loop-helix protein hlh-2): (Nematoda Life Stage, immunohistochemistry) PMID:9187144
- egl-18 (Putative transcription factor egl-18): (Nematoda Life Stage, in situ reporter) PMID:11532911
- elt-6 (Transcription factor elt-6): (Nematoda Life Stage, in situ reporter) PMID:11532911

Structure: ABarpapap
embryonic cell
Identifier: WBbt:0005867
Parent terms: is a embryonic cell
